# Ceroid storage disease

Organism: Homo sapiens
Source: Enrichr library Rare Diseases GeneRIF Gene Lists
Set type: genes associated with a disease
Resource: https://www.ncbi.nlm.nih.gov/gene/about-generif

Genes (44):
AGER, ATP13A2, CDKN1A, CERS1, CLN3, CLN5, CLN6, CLN8, CLN9, CPS1, CTSD, CTSF, CTSL, DNAJC5, GAD2, GRN, HEXB, HOOK1, HPS5, KCTD7, MAPK13, MFSD8, NMB, OGG1, OPTN,
POLB, PPARA, PPT1, PSEN1, RPS6KB1, SCARB2, SEL1L, SLC22A12, SMN1, SMN2, SNCA, SOD2, SQSTM1, STXBP1, TFEB, TNF, TPP1, TRPM1, UBQLN2
